L-serine metabolic process
Homo sapiens, Harmonizome dataset GO Biological Process Annotations 2023

The chemical reactions and pathways involving L-serine, the L-enantiomer of serine, i.e. (2S)-2-amino-3-hydroxypropanoic acid. (Gene Ontology, GO_0006563)

Link: http://amigo.geneontology.org/amigo/term/GO_0006563
Set type: biological process
Association: gene-biological process associations from curated gene annotations
Measurement: association by literature curation

Genes (11):
AGXT, CBS, PSAT1, PSPH, SDS, SDSL, SERINC3, SERINC5, SHMT1, SHMT2, SRR
